microRNA set: DLC1
Species: Homo sapiens
Database: miEAA, NPInter precursor

microRNAs (1):
- hsa-mir-30c-1
